# igfbp3

Organism: Homo sapiens
Source: Harmonizome dataset GeneRIF Biological Term Annotations
Set type: biological term
Association: gene-biological term associations from literature-supported statements describing functions of genes
Measurement: association by literature curation

insulin-like growth factor binding protein 3. This gene is a member of the insulin-like growth factor binding protein (IGFBP) family and encodes a protein with an IGFBP domain and a thyroglobulin type-I domain. The protein forms a ternary complex with insulin-like growth factor acid-labile subunit (IGFALS) and either insulin-like growth factor (IGF) I or II. In this form, it circulates in the plasma, prolonging the half-life of IGFs and altering their interaction with cell surface receptors. Alternate transcriptional splice variants, encoding different isoforms, have been characterized. [provided by RefSeq, Jul 2008] (NCBI Entrez Gene Database, 3486)

Genes (90):
TGFBR1 IGFBP2 AKT1 S1PR3 IRS4 IGF1R HSPA5 ADAM28 IGF1 IGFBP5 USF1 GHRL TNF GALNT14 MMP3 ALB PTGS2 VDR EGF SERPINB5 AURKA SPHK1 IGFALS PCA3 HIF1A
HOXC6 S1PR1 TIA1 FLT1 TXNIP CSNK2A1 HOXA@ MMP1 EGR1 CCN1 LYVE1 FTO GSTP1 NR4A1 CDK2 HCRT VEGFA JUNB LEP MMP19 INS MAPK1 SSTR5 SREBF2 TNFRSF25
HRAS CDH1 CDX2 PIK3CG HOXD@ BAG1 TIMP2 GHR USF2 TGFB1 KL TTR FN1 IRS2 NKX3-1 SHBG BCL2 CASP10 TP53 IGF2R EZH2 THRA IGF2 IGFBP4 NRN1
RXRA PLAT IGFBP3 FOXA1 MIR21 STAT1 TNFSF10 SP1 IRS1 GH1 IGFBP1 CDK4 ID1 LRP1 MAPK3
